Organism: Homo sapiens
Source: Enrichr library Rare Diseases GeneRIF ARCHS4 Predictions
Set type: genes associated with a disease
Resource: https://www.ncbi.nlm.nih.gov/gene/about-generif

Genes (200):
PFKFB3, CYP2J2, NFKB1, TM4SF20, OGFR, PCK2, ISX, PLEKHM2, SOCS1, CTDSP1, C11orf86, SLC10A2, NUCB1, TOM1, BCL3, MGAM, CLRN3, GUCA2A, SBNO2, SLC5A1, CCL25, SERPINA1, SQOR, CUBN, RBP2,
CYP4F12, FABP2, EPS8L3, MAOA, TMIGD1, DGAT1, LAMP1, MGAT4B, C17orf78, CTSZ, AOC1, IL1B, MGAT1, GRINA, SLC15A1, TPCN1, SPSB1, RNF19B, ENPEP, PIM3, PHGR1, CREB3L3, HKDC1, ARHGEF11, ADORA2A,
MYO1A, IER3, SLC5A9, TMEM63B, PLAUR, DPEP1, GAK, ABCD1, NR1H4, HELZ2, PTPRH, TNFRSF14, SI, AMPD3, TICAM1, GPR84, IL1RN, SDF4, DHRS11, AKR7A3, VIL1, CD68, SLC46A3, KIAA2013, CASP5,
SLC28A1, PCK1, ZC3H12A, CYP4F2, CDHR5, UGT2A3, MAPKAPK2, DEFA5, CXCL3, SEMA4G, GUCY2C, MUC3A, FCGRT, ANPEP, EHD1, OTC, TMEM253, SLC51B, BTNL8, NFKB2, APOA4, SLC6A19, CCR5, MISP, SECTM1,
LRP10, MAN2B1, GRAMD1A, MUC17, MALRD1, C1QC, CLDN15, HNF4G, PRAP1, SLC7A9, DEFA6, NAALADL1, TMBIM1, XXBAC-BPG116M5.17, G6PC1, DPP4, TMEM127, DMBT1, APOBEC1, CFB, SRC, MMP19, NR1I2, FABP6, CDHR2,
C2, APOL1, CCL3L3, FLVCR2, UNC5CL, BTNL3, KHK, IL27, SLC39A5, ICAM1, SPHK1, RELB, HNF4A, TMEM82, PTGS2, TNFAIP2, NBL1, ARHGEF10L, MOGAT2, MSC, IRAK2, CYP2C18, SLC23A1, PLS1, ALPI,
CHP2, GRN, SIRPA, ITLN2, GNA11, SEC16B, NINJ1, ACSL5, ENTPD8, PLB1, SIGLEC1, REG3A, GBA3, SELENOP, MTTP, CCL15-CCL14, PRR15L, DHX58, TRAF1, SOCS3, GPA33, MEP1A, XPNPEP2, TSPAN8, CPO,
MVP, ALDOB, SLAMF7, CLCA1, BAIAP2L2, KHNYN, SLC5A12, TNIP1, TRIP10, IL13RA1, CHMP4B, PLCB3, ACOD1, C1orf115, GUCA2B, FABP1, AMN, CES2, SERPINB2, MEP1B, METRNL, GK, NHERF4, ADAMDEC1, SLC13A2

Gene set: Posterior urethral valves
